ATP-dependent DNA helicase activity (GO:0004003)
Danio rerio, FishEnrichr library GO Molecular Function 2018

Set type: genes annotated to a Gene Ontology molecular function

Genes (22):
- ascc3 (activating signal cointegrator 1 complex subunit 3)
- blm (BLM RecQ like helicase)
- brip1 (BRCA1 interacting DNA helicase 1)
- ddx11 (DEAD/H-box helicase 11)
- dhx30 (DExH-box helicase 30)
- dhx36 (DEAH-box helicase 36)
- dhx9 (DExH-box helicase 9)
- ercc2 (ERCC excision repair 2, TFIIH core complex helicase subunit)
- ercc3 (ERCC excision repair 3, TFIIH core complex helicase subunit)
- fbh1 (F-box DNA helicase 1)
- helb (DNA helicase B)
- ino80 (INO80 complex ATPase subunit)
- nbn (nibrin)
- pif1 (PIF1 5'-to-3' DNA helicase homolog (S. cerevisiae))
- rad50 (RAD50 homolog, double strand break repair protein)
- recql (RecQ helicase-like)
- recql4 (RecQ helicase-like 4)
- recql5 (RecQ helicase-like 5)
- rtel1 (regulator of telomere elongation helicase 1)
- ruvbl1 (RuvB-like AAA ATPase 1)
- ruvbl2 (RuvB-like AAA ATPase 2)
- wrn (WRN RecQ like helicase)
